Organism: Drosophila melanogaster
Source: Gene Ontology annotations
Aspect: molecular function
Evidence codes: IEA electronic annotation; ISS sequence or structural similarity

Genes annotated directly (2):
- Mipp2 (Multiple inositol polyphosphate phosphatase 2): enables, IEA; ISS
- Mipp1 (Multiple inositol polyphosphate phosphatase 1): enables, IEA; ISS

GO term: bisphosphoglycerate 3-phosphatase activity
Catalysis of the reaction: (2R)-2,3-bisphosphoglycerate + H2O = (2R)-2-phosphoglycerate + phosphate.
Identifier: GO:0034417
Parent terms: is a phosphatase activity
